# mmu-miR-7008-5p

Organism: Mus musculus
Source: DIANA-TarBase v9

Targets supported by HITS-CLIP (6):
- Ggta1 (glycoprotein galactosyltransferase alpha 1, 3)
- Krt16 (keratin 16)
- Mtrex (Mtr4 exosome RNA helicase)
- Papola (poly (A) polymerase alpha)
- Slfn2 (schlafen 2)
- Sufu (SUFU negative regulator of hedgehog signaling)
